Organism: Homo sapiens
Source: Enrichr library DisGeNET
Set type: genes associated with a disease
Resource: https://www.disgenet.org

Genes (19):
INPP5E, PRNP, ATXN8, SACS, TULP1, MRE11, SYT14, GNB1, STT3A, TSEN54, FGF14, ATXN8OS, TMEM216, PLA2G6, SPTBN2, NOP56, PEX10, MAN2B1, CACNA1A

Gene list: Abnormal visual pursuit
